Transcription factor: ZNF845 (zinc finger protein 845)
Species: Homo sapiens
Database: ChEA3 tissue library, hematopoietic
Content: genes co-expressed with the factor in samples of this tissue

Co-expressed genes (300):
SS18L2P1, NAALAD2, RP11-388M20.7, RPL18AP14, EEF1DP6, CTD-2377D24.2, C1orf216, ITGA9, ZNF143, CTAGE12P, RPRD1A, TRBV13, RP11-293A21.2, EFL1P1, LDHBP3, AC007790.4, RP11-956J14.2, AC005588.2, HNRNPA1P1, RP11-452G18.1, RP11-254B13.4, MTCYBP19, AGRP, NBPF8, TMEM252,
RPL5P32, UQCRHP2, DEFB108B, ATP5PBP6, RP4-785G19.2, ANGPTL5, RP1-199J3.5, SEPTIN7P8, CCP110, EIF4BP8, F8A2, ZDHHC23, QRFP, GSTA4, RP3-407E4.4, RP11-196I18.3, RPL12P40, RP11-3D23.1, CTAGE1, PLGLB2, CLCN3, RPL36AP39, RP4-725G10.3, FKBP14, ARHGAP12,
DRICH1, NHEJ1, RPL8P2, FMO6P, FARP2, RP11-454H13.1, ZNF75BP, TUBA4B, RPS4XP3, NR1D2, RPL10P3, RPL12P25, TMEM156, CERS6, RP11-296P7.4, OR2A7, RP11-38O14.6, COX6B1P2, FBXO8, TRBV12-2, RPL12P15, CRYBA1, SERTM2, PYHIN5P, NPM1P31,
TAS2R9, RP11-616M22.10, LATS2, AC005795.1, CTAGE11P, RPSAP3, MED6, CTA-313A17.3, SAMD11, PTPN12, EEF1GP5, UBE2NL, RP11-259F16.3, KCTD14, HNRNPA1P42, FTH1P1, RPL7P2, RBAK, LAP3P2, THAP11, TGFBR1, FRG1DP, UBAC2, ATXN7L3B, CTD-2022H16.3,
RP11-11M20.2, TPT1P5, PCDHB14, LEAP2, FRG1GP, DAP, SAP30L, HNRNPA1P21, AC110602.1, TRBV4-3, TMCO5A, RPL4P3, GBP6, CCND2P1, ECRG4, SEPTIN7P7, AL592183.1, FTH1P12, COQ6, FRG1EP, RP11-613H2.2, H2AZP1, CTAGE7P, RPS4XP21, FRG1FP,
TTC3P1, AC004019.10, CCDC42, HNRNPA3P10, RPL32P1, UBE2WP1, RPS3AP4, RP11-548K12.6, NPM1P29, BCAS3, CEACAM21, DPY19L2P1, RP13-512J5.1, TMSB10P1, NOC2LP1, TTLL8, PRKD3, DORIP1, NPM1P9, RPL27AP5, HNRNPA1P28, RP11-598P20.3, PCK1, RPL29P19, HIBADH,
RP11-941H19.2, RP11-96O20.4, RBBP4P1, TAFA2, DUTP2, RP1-140K8.2, USP49, HNRNPA1P30, AC004985.12, HSP90AA6P, PCSK1N, CYCSP26, CBX3P5, CSNK1A1, INHCAP, SNRPEP2, TCF7L2, PIPSL, ADAMTS7P4, HNRNPA1P63, TMSB10P2, RPS27P15, LTAP1, RP11-973N13.2, TPR,
KIF4A, PRMT6, NPM1P39, USP34, RP11-540B6.3, RCHY1, ADAR, PDE1A, DDAH1, PGM5, MIA2, AC078899.1, WDR70, AC013399.3, UPF3AP1, RPL18AP16, HNRNPA1P4, SPATA1, MTND2P16, CTD-3092A11.1, RPL7P15, ARSF, CTC-512J14.7, RPL3P10, RP11-421N8.1,
C2orf76, PUDP, TRBV12-3, CLIC6, TSPYL5, RPS20P10, HIGD1AP16, SEMA5B, RP11-697E2.12, ST13P19, CHRD, AC092651.1, TPT1P9, ARHGDIG, CIB2, CRYGFP, ING4, RP11-941H19.1, CTB-79E8.3, NANOGP9, MMS19, HMGB1P45, USP28, RPS3AP29, NANOGP7,
CMTM1, RP11-1365D11.1, RBPJ, CTD-2063L20.1, EFCAB13, PPM1D, HSPE1P26, CABYR, SMURF2P1, SERINC1, ANKHD1, TOM1L1, RNF20, LSG1, AC016753.1, NPM1P35, ETV3, CNOT7P1, GIMAP2, NFKBID, DPY19L1P1, RP11-414C16.1, RPSAP11, MAGOH3P, TPRX1,
RPSAP61, RPL21P127, SCOC, VCX3B, COP1P1, MCFD2, SACS, DBT, PSME1, RP1-102G20.2, SLC1A6, CTD-2012B7.1, NPM1P18, CTB-85P21.1, TMEM126A, OMD, RPL7P36, NPLOC4, ARIH2OS, RP11-730A19.5, LY6G5C, HSP90AB3P, GRIK4, FRG1BP, ZNF367,
RP11-33E24.3, LIAS, RP11-30K9.1, CFAP53, APIP, PAXX, MORF4L2, MSNP1, EVI5L, RPL7P50, RP11-193E15.4, UNC45B, MIDEAS, POM121L9P, USP11, AC073264.10, RPL4P4, OR1AB1P, RP11-157L3.11, KCNK3, CES4A, RP11-277E18.2, CTD-2062A1.2, TUBA4A, AC079922.2
